Therapeutic Target Database, literature-reported target

Drugs by highest clinical status
Investigative: mast cell degranulating peptide (blocker (channel blocker)); [14C]TEA (blocker (channel blocker))

Function: Voltage-gated potassium channel that mediates transmembrane potassium transport in excitable membranes. Forms tetrameric potassium-selective channels through which potassium ions pass in accordance with their electrochemical gradient. The channel alternates between opened and closed conformations in response to the voltage difference across the membrane. Can form functional homotetrameric channels and heterotetrameric channels that contain variable proportions of KCNA1, KCNA2, KCNA4, KCNA6, and possibly other family members as well; channel properties depend on the type of alpha subunits that are part of the channel (By similarity). Channel properties are modulated by cytoplasmic beta subunits that regulate the subcellular location of the alpha subunits and promote rapid inactivation (By similarity). Homotetrameric channels display rapid activation and slow inactivation.
Class: Voltage-gated ion channel
Synonyms: Voltage-gated potassium channel subunit Kv1.6; Voltage-gated potassium channel HBK2; Potassium voltage-gated channel subfamily A member 6
Gene: KCNA6
Target: Voltage-gated potassium channel Kv1.6 (KCNA6)
